Relations of Homo sapiens DGKA in curated interaction databases, through Pathway Commons

DGKA interacts with ATF1 (BioGRID) [PMID 25192599]; CFTR (IntAct) [PMID 26618866]; DHRS4 (BioGRID) [PMID 33961781]; EEF1AKMT3 (BioGRID) [PMID 33961781]; EGFR (BioGRID) [PMID 25754235]; FUS (BioGRID) [PMID 25192599]; IL21 (IntAct/BioGRID/HPRD) [PMID 8626603, 25241761]; ORC5 (BioGRID) [PMID 22939629]; RNF123 (BioGRID) [PMID 29676528]; SMAD2 (IntAct/BioGRID) [PMID 18729074]; SRC (IntAct/HPRD) [PMID 15122338, 17700527]; SREK1 (HPRD) [PMID 14559993].